RDX (Homo sapiens): relations recorded in curated interaction databases

RDX interacts with AATK (IntAct/BioGRID) [PMID 35384245]; ABCC2 (BioGRID/HPRD) [PMID 12068294, 25163515]; ABLIM1 (BioGRID) [PMID 34079125]; ACAA2 (BioGRID) [PMID 26344197]; ACTA1 (BioGRID) [PMID 35831314]; ACTB (BioGRID) [PMID 34079125, 35831314]; ACTN4 (BioGRID) [PMID 34079125]; AHCY (IntAct) [PMID 28877994]; AIFM1 (BioGRID) [PMID 35831314]; AKR1B1 (BioGRID) [PMID 26344197]; ANLN (BioGRID) [PMID 31586073]; ANP32E (BioGRID) [PMID 22863883]; ARHGAP1 (BioGRID) [PMID 35831314]; ARHGAP24 (BioGRID) [PMID 36168627]; ARHGDIA (IntAct/BioGRID/HPRD) [PMID 9287351, 9681826, 26344197]; ARHGDIG (BioGRID) [PMID 26344197]; ARHGEF15 (IntAct/BioGRID) [PMID 32203420]; ATG7 (BioGRID) [PMID 22863883]; ATP5F1B (BioGRID) [PMID 35831314]; ATP6V1C1 (BioGRID) [PMID 22863883]; BAP1 (BioGRID) [PMID 35446349]; BASP1 (BioGRID) [PMID 34079125]; BCAP31 (BioGRID) [PMID 26344197]; BCAR1 (IntAct) [PMID 28007913]; BCR (BioGRID) [PMID 33961781, 34079125].
RDX interacts with BMI1 (IntAct) [PMID 34316702]; BRCA1 (BioGRID) [PMID 21282464]; BRWD1 (BioGRID) [PMID 26344197]; C1QTNF9 (IntAct/BioGRID) [PMID 23414517]; C6orf132 (BioGRID) [PMID 34079125]; CALD1 (BioGRID) [PMID 34079125]; CALM1 (BioGRID) [PMID 15840729]; CALM2 (BioGRID) [PMID 15840729]; CALM3 (BioGRID) [PMID 15840729]; CALR (IntAct/BioGRID) [PMID 26344197, 30021884]; CALU (BioGRID) [PMID 26344197]; CAPN1 (BioGRID) [PMID 35831314]; CAPZA1 (BioGRID) [PMID 35831314]; CCDC6 (BioGRID) [PMID 35384245]; CCNF (BioGRID) [PMID 36114006]; CCT3 (BioGRID) [PMID 35831314]; CCT5 (BioGRID) [PMID 35831314]; CCT7 (BioGRID) [PMID 35831314]; CCT8 (BioGRID) [PMID 35831314]; CD44 (HPRD) [PMID 9472040]; CDH1 (BioGRID) [PMID 25468996]; CDK5RAP3 (BioGRID) [PMID 34079125]; CENPF (BioGRID) [PMID 34079125]; CFTR (IntAct/BioGRID) [PMID 26618866, 31324722, 36012204]; CHMP4B (BioGRID) [PMID 31586073].
RDX interacts with CLIC1 (BioGRID) [PMID 26344197]; CMAS (BioGRID) [PMID 35831314]; COBL (BioGRID) [PMID 34079125]; COBLL1 (BioGRID) [PMID 34079125]; CORO1C (BioGRID) [PMID 34079125]; CPNE1 (HPRD) [PMID 12522145]; CPNE2 (HPRD) [PMID 12522145]; CPNE4 (HPRD) [PMID 12522145]; CRACD (BioGRID) [PMID 34079125]; CTTN (IntAct/BioGRID) [PMID 22863883, 28877994, 35831314]; DCAF1 (BioGRID) [PMID 33961781]; DDX20 (BioGRID) [PMID 33961781]; DDX5 (BioGRID) [PMID 35831314]; DEPDC1B (BioGRID) [PMID 34079125]; DLG5 (BioGRID) [PMID 34079125]; DRD3 (BioGRID) [PMID 14499480]; DSG2 (BioGRID) [PMID 34079125]; DST (BioGRID) [PMID 33961781]; DVL2 (BioGRID) [PMID 34079125]; ECI2 (BioGRID) [PMID 33961781]; EEF2 (BioGRID) [PMID 26344197]; EFNB2 (BioGRID) [PMID 34079125]; EFTUD2 (BioGRID) [PMID 28515276]; EGFR (IntAct/BioGRID) [PMID 35384245]; EIF4B (BioGRID) [PMID 35831314].
RDX interacts with ELAVL1 (BioGRID) [PMID 19322201]; ENO1 (BioGRID) [PMID 26344197]; EPHA5 (IntAct/BioGRID) [PMID 35384245]; EPHB2 (IntAct/BioGRID) [PMID 35384245]; ERBB2 (IntAct/BioGRID) [PMID 27029001, 35384245]; ERCC6L (BioGRID) [PMID 33961781]; ESR1 (IntAct/BioGRID) [PMID 21182205]; ESR2 (BioGRID) [PMID 29509190]; EZR (IntAct/BioGRID/HPRD) [PMID 9501018, 15096511, 22939629, 23414517, 26496610, 29568061 and 3 more]; FABP5 (BioGRID) [PMID 26344197]; FAM131B (BioGRID) [PMID 35831314]; FAM83B (BioGRID) [PMID 34079125]; FGFR1 (IntAct/BioGRID) [PMID 35384245]; FGFR3 (IntAct/BioGRID) [PMID 35384245]; FGFR4 (IntAct/BioGRID) [PMID 35384245]; FHOD1 (BioGRID) [PMID 33961781]; FLNC (BioGRID) [PMID 35831314]; FLOT2 (BioGRID) [PMID 34079125]; FLT4 (BioGRID) [PMID 33961781]; FTCD (IntAct) [PMID 35914814]; G6PD (BioGRID) [PMID 35831314]; GABARAPL1 (IntAct) [PMID 20562859]; GAN (BioGRID) [PMID 33961781]; GARS1 (BioGRID) [PMID 35831314]; GDI2 (BioGRID) [PMID 26344197].
RDX interacts with GEMIN5 (BioGRID) [PMID 33961781]; GET4 (BioGRID) [PMID 35831314]; GFRA1 (BioGRID) [PMID 35831314]; GLB1 (BioGRID) [PMID 35831314]; GNA13 (BioGRID/HPRD) [PMID 10816569]; GSPT1 (BioGRID) [PMID 22863883]; GSPT2 (BioGRID) [PMID 22863883]; GTF2A1 (BioGRID) [PMID 22863883]; GTF2I (BioGRID) [PMID 35831314]; HDAC4 (BioGRID) [PMID 27684187]; HLA-B (IntAct) [PMID 17353931]; HNRNPA2B1 (BioGRID) [PMID 35831314]; HNRNPC (BioGRID) [PMID 35831314]; HNRNPF (BioGRID) [PMID 22939629]; HNRNPU (BioGRID) [PMID 35831314]; HSD17B10 (BioGRID) [PMID 26344197]; HSPA4 (BioGRID) [PMID 26344197]; HSPE1 (BioGRID) [PMID 26344197]; HSPH1 (BioGRID) [PMID 26344197, 35831314]; ICAM2 (BioGRID/HPRD) [PMID 9472040, 11375520]; IKBKE (IntAct) [PMID 17353931]; IMPA2 (BioGRID) [PMID 26344197]; IRAG1 (BioGRID) [PMID 33961781]; ISYNA1 (BioGRID) [PMID 26344197]; ITGB1 (BioGRID) [PMID 34079125].
RDX interacts with ITGB2 (IntAct/HPRD) [PMID 17321526]; KIAA1671 (BioGRID) [PMID 34079125]; KIF11 (BioGRID) [PMID 33961781]; KIF14 (BioGRID) [PMID 31586073]; KIRREL3 (IntAct) [PMID 34799561]; KRT17 (BioGRID) [PMID 29859926]; L1CAM (HPRD) [PMID 12070130]; LARP1 (BioGRID) [PMID 35831314]; LARS2 (BioGRID) [PMID 33961781]; LASP1 (BioGRID) [PMID 34079125]; LCP1 (BioGRID) [PMID 26344197]; LIMA1 (BioGRID) [PMID 34079125]; LINC01554 (BioGRID) [PMID 30809309]; LMO7 (BioGRID) [PMID 34079125]; LPP (BioGRID) [PMID 22863883, 34079125]; LRRK2 (IntAct) [PMID 31046837]; LSR (BioGRID) [PMID 35831314]; LYN (BioGRID) [PMID 23503679]; MACF1 (BioGRID) [PMID 33961781, 34079125]; MAP1LC3B (BioGRID) [PMID 33545068]; MAP3K7 (IntAct/BioGRID) [PMID 32707033]; MAP4K4 (BioGRID) [PMID 34079125]; MAPK10 (IntAct/BioGRID) [PMID 23602568]; MAPT (IntAct) [PMID 35063084]; MARCKS (BioGRID) [PMID 34079125].
RDX interacts with MCF2 (IntAct) [PMID 9681826]; MISP (IntAct/BioGRID) [PMID 28514442, 33961781]; MPRIP (BioGRID) [PMID 34079125]; MRPL12 (IntAct/BioGRID) [PMID 28514442, 33961781]; MSN (BioGRID/HPRD) [PMID 15096511, 33961781, 34079125, 35271311]; MYLK4 (IntAct/BioGRID) [PMID 32707033]; MYO10 (BioGRID) [PMID 36861887]; MYO1B (BioGRID) [PMID 34079125]; NAA40 (BioGRID) [PMID 33916271]; NAPA (IntAct) [PMID 28877994]; NAPG (IntAct) [PMID 28877994]; NCL (BioGRID) [PMID 22939629]; NEBL (BioGRID) [PMID 34079125]; NF2 (BioGRID) [PMID 33961781]; NHERF1 (BIND/HPRD) [PMID 9430655, 12499563]; NHERF2 (BioGRID/HPRD) [PMID 12499563, 33961781]; NOTCH2 (BioGRID) [PMID 26344197]; NPM1 (BioGRID) [PMID 35831314]; NR2C2 (BioGRID) [PMID 30463901]; NSUN2 (BioGRID) [PMID 22863883]; NTRK1 (BioGRID) [PMID 25921289]; NTRK3 (IntAct/BioGRID) [PMID 35384245]; NUDC (BioGRID) [PMID 35831314]; NUP50 (BioGRID) [PMID 35831314]; NUPR1 (BioGRID) [PMID 32780723].
RDX interacts with OCLN (BioGRID) [PMID 34079125]; OCRL (BioGRID) [PMID 34079125]; P4HB (BioGRID) [PMID 26344197]; PALM2AKAP2 (BioGRID) [PMID 34079125]; PALS1 (IntAct) [PMID 34799561]; PAWR (BioGRID) [PMID 35831314]; PCDH7 (BioGRID) [PMID 36762613]; PCM1 (BioGRID) [PMID 35384245]; PCNT (BioGRID) [PMID 34079125]; PFN1 (BioGRID) [PMID 34079125]; PGD (BioGRID) [PMID 26344197]; PHGDH (IntAct) [PMID 28877994]; PHKA1 (BioGRID) [PMID 33961781]; PHLPP2 (IntAct/BioGRID) [PMID 19615732]; PIAS1 (BioGRID) [PMID 34537242]; PINK1 (BioGRID) [PMID 31300519]; PLEK (IntAct) [PMID 19722192]; PLEKHA7 (IntAct) [PMID 28877994]; PLS1 (BioGRID) [PMID 26344197]; PLS3 (BioGRID) [PMID 26344197]; PML (BioGRID) [PMID 34795231]; PPA1 (BioGRID) [PMID 26344197]; PPA2 (BioGRID) [PMID 35831314]; PPP1CA (IntAct) [PMID 25593058]; PPP1CB (BioGRID) [PMID 35831314].
RDX interacts with PPP1R12A (BioGRID) [PMID 35831314]; PPP1R9A (BioGRID) [PMID 34079125]; PPP1R9B (BioGRID) [PMID 34079125]; PPP2R1A (BioGRID) [PMID 35831314]; PPP2R5D (BioGRID) [PMID 35831314]; PRDX6 (BioGRID) [PMID 22939629]; PRKACA (BioGRID) [PMID 35831314]; PRKAR1A (BioGRID) [PMID 35831314]; PRKD2 (IntAct/BioGRID) [PMID 32707033]; PROSER2 (BioGRID) [PMID 34079125]; PRPF38A (BioGRID) [PMID 34133714]; PSMB5 (BioGRID) [PMID 26344197]; PSMD11 (BioGRID) [PMID 35831314]; PSMD12 (BioGRID) [PMID 35831314]; PSME3 (IntAct/BioGRID) [PMID 23414517]; RAC1 (BioGRID) [PMID 31871319]; RAC2 (BioGRID) [PMID 31871319]; RAF1 (BioGRID) [PMID 36244648]; RAI14 (BioGRID) [PMID 34079125]; RARA (BioGRID) [PMID 35831314]; RBMX (BioGRID) [PMID 35831314]; RBPMS (BioGRID) [PMID 34133714]; RCN1 (BioGRID) [PMID 26344197]; RET (IntAct/BioGRID) [PMID 35384245]; RHOF (BioGRID) [PMID 31871319].
RDX interacts with RICTOR (BioGRID) [PMID 35973513]; RILP (BioGRID) [PMID 33961781]; RINT1 (BioGRID) [PMID 33961781]; RNASEH2B (BioGRID) [PMID 22863883]; RNF113A (BioGRID) [PMID 33961781]; RNF2 (BioGRID) [PMID 24457600]; ROCK1 (HPRD) [PMID 9456324]; ROR2 (IntAct/BioGRID) [PMID 35384245]; RPN1 (IntAct) [PMID 28877994]; RPRD1B (IntAct) [PMID 28877994]; RPSA (IntAct) [PMID 28877994]; RRBP1 (IntAct) [PMID 28877994]; RSPRY1 (IntAct) [PMID 28877994]; RTN1 (BioGRID) [PMID 34079125]; S100A2 (BioGRID) [PMID 35831314]; SAFB (IntAct) [PMID 28877994]; SDC4 (IntAct) [PMID 28877994]; SEC13 (IntAct) [PMID 28877994]; SEC23A (IntAct) [PMID 28877994]; SEC23B (IntAct) [PMID 28877994]; SEC24C (IntAct) [PMID 28877994]; SEH1L (IntAct) [PMID 28877994]; SEMA7A (IntAct) [PMID 28877994]; SEPHS1 (IntAct) [PMID 28877994]; SEPTIN2 (IntAct) [PMID 28877994].
RDX interacts with SEPTIN7 (IntAct) [PMID 28877994]; SEPTIN9 (BioGRID) [PMID 34079125]; SERBP1 (BioGRID) [PMID 28695742]; SERPINH1 (IntAct) [PMID 28877994]; SET (IntAct) [PMID 28877994]; SETD1A (IntAct) [PMID 28877994]; SF1 (IntAct) [PMID 28877994]; SFPQ (IntAct) [PMID 28877994]; SGF29 (IntAct) [PMID 28877994]; SGTA (IntAct) [PMID 28877994]; SH2D5 (BioGRID) [PMID 33961781]; SH3D19 (BioGRID) [PMID 34079125]; SH3GL1 (IntAct) [PMID 28877994]; SH3KBP1 (IntAct) [PMID 28877994]; SHKBP1 (IntAct) [PMID 28877994]; SIPA1L3 (IntAct) [PMID 28877994]; SLAIN2 (BioGRID) [PMID 34079125]; SLBP (IntAct) [PMID 28877994]; SLC12A2 (BioGRID) [PMID 34079125]; SLC1A5 (BioGRID) [PMID 34079125]; SLC39A14 (BioGRID) [PMID 34079125]; SLC3A2 (BioGRID) [PMID 34079125]; SLC7A5 (BioGRID) [PMID 34079125]; SLC9A1 (HPRD) [PMID 15096511]; SLMAP (BioGRID) [PMID 34079125].
RDX interacts with SMN1 (IntAct) [PMID 28877994]; SMN2 (IntAct) [PMID 28877994]; SMTN (IntAct) [PMID 28877994]; SNAP23 (BioGRID) [PMID 34079125]; SNCA (BioGRID) [PMID 36634849]; SNIP1 (BioGRID) [PMID 35945219]; SNRNP70 (IntAct) [PMID 28877994]; SNW1 (IntAct) [PMID 28877994]; SNX2 (BioGRID) [PMID 22863883]; SNX9 (IntAct) [PMID 28877994]; SORBS1 (IntAct) [PMID 28877994]; SORBS2 (IntAct) [PMID 28877994]; SPAG1 (BioGRID) [PMID 33961781]; SPECC1L (BioGRID) [PMID 34079125]; SPINT1 (IntAct) [PMID 28877994]; SPN (HPRD) [PMID 9472040]; SPTAN1 (IntAct/BioGRID) [PMID 28877994, 34079125]; SPTBN1 (IntAct) [PMID 28877994]; SQSTM1 (IntAct) [PMID 28877994]; SRC (IntAct) [PMID 28877994]; SRRM2 (IntAct) [PMID 28877994]; SRRT (IntAct) [PMID 28877994]; SSB (BioGRID) [PMID 35831314]; SSR1 (IntAct) [PMID 28877994]; STAU1 (BioGRID) [PMID 30948266].
RDX interacts with STIP1 (BioGRID) [PMID 26344197, 35831314]; STOML2 (IntAct) [PMID 28877994]; STON2 (IntAct) [PMID 28877994]; SUGT1 (BioGRID) [PMID 35831314]; SVIL (BioGRID) [PMID 34079125]; TAGLN2 (BioGRID) [PMID 26344197]; TCP1 (BioGRID) [PMID 35831314]; TES (BioGRID) [PMID 34079125]; TKT (BioGRID) [PMID 26344197]; TKTL2 (BioGRID) [PMID 26344197]; TLN1 (BioGRID) [PMID 35831314]; TNKS1BP1 (BioGRID) [PMID 34079125]; TP53 (BioGRID) [PMID 32807901]; TRAPPC10 (BioGRID) [PMID 22939629]; TRIM25 (BioGRID) [PMID 29117863]; TRIM37 (BioGRID) [PMID 33194618]; TRIM67 (BioGRID) [PMID 36215168]; TRMT6 (BioGRID) [PMID 26344197]; TSC1 (BIND/HPRD) [PMID 10806479]; TUFM (BioGRID) [PMID 35831314]; TXLNA (BioGRID) [PMID 35831314]; TXNRD2 (BioGRID) [PMID 26344197]; UBA1 (BioGRID) [PMID 35831314]; UBC (IntAct) [PMID 37100772]; UCHL3 (BioGRID) [PMID 26344197].
RDX interacts with UCKL1 (BioGRID) [PMID 33961781]; UFD1 (BioGRID) [PMID 26389662]; UTRN (BioGRID) [PMID 34079125]; VAT1 (BioGRID) [PMID 35831314]; VCP (BioGRID) [PMID 26344197]; VIRMA (BioGRID) [PMID 29507755]; VPS11 (BioGRID) [PMID 21148287]; WDR5 (BioGRID) [PMID 33022573]; WDR76 (BioGRID) [PMID 31353912]; ZNF622 (BioGRID) [PMID 33961781]; ZRANB1 (BioGRID) [PMID 35944360].